ZBTB5 (zinc finger and BTB domain containing 5)
Homo sapiens, GTRD 20.06

Method: at least one ChIP-seq meta-cluster of the factor in the promoter, -1000 to +100 bp from the transcription start site

Bound genes (555):
SKOR2, MPND, MTHFR, DCBLD2, H4C11, ZNF596, YY1AP1, ALOXE3, MYO10, BICC1, FAM162A, DPP9, ENOSF1, TMEM121B, GSK3B, GFOD2, FBXO33, ABR, VMA22, STRN, ENSG00000223508, PTPMT1, SKIL, SFSWAP, PIAS1,
LDLRAD2, RAC2, PRELID3BP5, LOC124904701, ENSG00000260519, WNK4, ENSG00000215067, CNOT3, SNRPD2, AAMP, NEK2, LYST, DANCR, MPST, EVI5, KMT2A, NAPRT, TPRKB, GSDMA, NLGN2, H4C8, ENSG00000230530, GDF11, RAB3IL1, DPF1,
ZNF583, BRSK1, STT3A-AS1, CHD9NB, BCL2L11, PRKAR2A-AS1, AC067930.1, TOMM20L, AC134682.1, ZNF213-AS1, ENSG00000253582, TIMM22, LNCOC1, RUNX1T1, DUSP5, SIN3B, ENSG00000248161, HARBI1, Y_RNA, TRIP12, MYL12-AS1, SLC2A8, RITA1, ANO8, TARDBP,
YBX1, GTPBP3, AHI1, ENSG00000256030, AC079949.1, ATG101, ARF4, ENSG00000282024, CYP27B1, SNORA26, SPATS2, TRIM33, RAB28, ENSG00000254929, PEMT, CHP1, ZHX1, H4C2, ERP29, SPSB3, TXNDC12, EIF3B, CDON, ETFDH, NME4,
PPM1B, PPP1R13L, TTC19, TMEM191A, AC004908.2, FERRY3, FGF13, MBL1P, WDR45, QPCTL, SPATA24, ZC3H7A, ZNF57, TTLL4, CMC2, LCNL1, EHBP1, DAP3, AP002478.2, ATAD2, TBX1, CASP3, MTG2, DNAJB5-DT, ZNF792,
MIR4449, ENSG00000272273, PRR11, AURKA, NFATC3, NFIX, GLUD1P3, IL36RN, VPS37C, CHTF18, ENSG00000269533, OS9, ATRN, HNRNPUL1, MAOA, TMEM191C, FST, PCGF3, FOXA1, CIC, TMEM260, PSIP1, RMDN2, GFY, CDKL3,
ENSG00000258658, ARL4A, ADGRG1, RGCC, RAP2C-AS1, MIR7-3HG, ATP6V0A2, ENSG00000215478, UQCC5, HDDC2, AL109811.4, AC073508.3, AC067750.1, AC008050.1, AL590787.1, CPSF2, CTDSP1, NT5DC2, HSPD1, CISH, ENSG00000224157, CEP170B, TDP2, BMS1P4-AGAP5, ENSG00000233203,
ACTL6B, NOCT, BCAR3, PVALEF, RIC8B, PIK3R3, ENSG00000228709, MAP1LC3B, FBXO36, TMEM191B, TENT4A, SCN1B, TIGD6, APOL4, DDX5, ANKRD27, SMARCE1, LGR4, GALK1, SKA2, DCLRE1A, ZSWIM7, ENSG00000235189, KYAT3, FLOT1,
OGG1, TST, ZNF43, KLK8, AL512598.1, NRSN2-AS1, AC096920.1, ABHD14B, NDUFB1, PAXIP1-DT, GNG5, TCTN1, ENSG00000273249, GDPGP1, SNX8, SACM1L, NUP58, ENSG00000225880, FNTA, PRTFDC1, ALDH4A1, FAM131A, LINC00467, SLC7A8, DHCR24,
ENSG00000273345, JMJD1C, RASGRP4, ZYX, SDHD, PIP5KL1, EMC9, ZNF300, RIMBP3, DENND2C, MTERF3, C17orf58, ENSG00000283189, PAQR4, ATG13, ENSG00000197912, UNKL, ENSG00000272459, HGH1, CLHC1, DNAJB5, CCDC157, NUCKS1, SSX2IP, OXR1,
WDPCP, CHAC1, MTR, WASL, HSPE1, STAP2, GID4, PKIA, KCNAB2, ZNF76, VCF2, TXNIP, FBXO31, GSK3B-DT, TTLL7, H4C4, FAM131B-AS2, KNL1, NDUFS3, HSPE1-MOB4, ZNF143, SIGIRR, ENSG00000261420, LOC124906712, C21orf91,
MIR1205, CCDC187, ASCC2, MTCP1, H4C5, UNC13D, MYL12B, ENSG00000196951, DVL3, MED15, H1-10, PKMYT1, TOLLIP, ZBTB35, ENSG00000248050, ENSG00000280426, PRIMPOL, PNMT, AL022313.2, BMAL1, AC010654.1, MEMO1, LINC01664, LOC105369187, ATG10,
MIX23, BTF3L4, TRPV2, COPS5, BCL6, DNAAF5, KIAA1958, ARHGAP9, ART5, BMS1P1, STX3, CENPN, SUPT5H, CEP44, TRAPPC9, PTDSS1, MDH1, TCAM1P, NDUFB7, LINC01778, AC011815.1, ENSG00000267736, AL592295.4, ESCO2, RAET1L,
RNF43, PNPO, ENSG00000234494, EEF1D, KIAA1586, MMP15, PODXL, HES1, ADGRB2, CFAP221, SEMA6A, TSSC4, TTYH1, NBN, TLE3, SLC26A4, CSPP1, PAXIP1, GLUD1P2, PDCD10, FRAT1, KATNA1, WDR82, RPN2, FOS,
ENSG00000255471, ZNF821, ENSG00000230185, NRG2, IMP4, DDX54, MAT2A, TMEM102, ENSG00000257808, RPS16, KBTBD8, H3C12, COG8, C6orf62, SNX12, EBF1, VTRNA1-2, BHLHE40, SMIM36, PDK3, MECOM, CEP95, NRSN2, UROS, FBXO8,
RGS9BP, ENSG00000255292, SLIRP-OT1, BMS1P4, RNASEK-C17orf49, ASAH2B, MAP3K7, GDF15, ZCCHC24, ZNRF2, TIMM17A, BCCIP, PNPLA3, POLR1G, CLSTN1, DGAT2, S100A11, STT3A, TMEM116, TBC1D5, AC008443.4, DCAF4, AC135048.3, PRR36, GIPC1,
PPDPF, PRR14, ASH1L, LASP1, BAIAP3, RAB33B-AS1, ACP5, NHLRC2, KLF6, PNKD, FUS, RRM2, TSEN34, SCARB1, ULBP2, ZNF143-AS1, ENSG00000272146, UGT8, DISP3, PKN1, HMGXB3, SEPTIN9, STARD4, ENSG00000258285, CDCA7L,
ENSG00000231920, DCAKD, AC091212.1, NCOA7, NOX5, PPP1R3F, MIR7-3, UBE2I, ENSG00000159216, MED16, SCOC, EXD1, EFHB, SUN2, MAPKAPK3, SPINDOC, AC079949.2, ENSG00000257221, LINC01128, NUCB1, WRAP53, NOM1, C4orf46, ENSG00000233703, BMS1,
GYG1, MFHAS1, CD99L2, MEN1, RPUSD1, AP1G1, MCUR1, CASP6, PLEKHM3, ZNF548, DIO3OS, MAPRE1, ENSG00000278013, CUL7, PRKCI, LINC00540, PRSS12, TESMIN, RNU6-9, RNF24, DGAT2-DT, AGRN, NUBP2, DDX56, ARFGEF2,
MROH8, PTPDC1, SLC17A7, ZSCAN30, GSTO2, ZHX1-C8orf76, SETD1A, ENSG00000282996, LINC01124, ANKRD13A, FKBP4, BRPF1, NUP43, WDFY3-AS2, ZAR1L, ATP8A1, TAL1, ALAD, ELL2, MSLNL, CTR9, ASB6, PRSS16, H4C12, PSMC3,
GMPPB, RBMXL1, SLC1A4, TCP11L2, MBOAT7, LINC00896, CPLX1, NIP7, ENSG00000215790, RAD51AP1, LINC01287, ENSG00000204055, CSTF1, SERPINI1, ANXA6, FAM193B, C2CD2L, ENSG00000219274, ARL1, RPS27A, ENSG00000272617, ATXN2, ZNF271P, NICN1, AC008760.2,
ITFG2-AS1, STPG1, SLC27A1, TIGD5, FAUP4, SLC39A8, AL359710.1, CRADD, BRCA2, RNASEK, TMEM64, CACNA1A, PPP1R37, ZNF7, MCCC2, SP5, AC023347.1, MED13, GNAS, CELF1, RPS17, TESC, THEM6, TSNARE1, UBE2B,
COMMD5, ENSG00000255679, IST1, C14orf119, H4C3
